# Abruzzo-Erickson syndrome

Organism: Xenopus laevis
Source: Alliance of Genome Resources disease annotations
Evidence codes: IEA electronic annotation

A syndrome characterized by cleft palate, coloboma, hypospadias, deafness, short stature, and radial synostosis that has material basis in hemizygous mutation in the TBX22 gene on chromosome Xq21.1.

Associated genes (2):
- tbx22.L (T-box 22 L homeolog): implicated via orthology, IEA based on TBX22 (Hsa)
- tbx22.S (T-box 22 S homeolog): implicated via orthology, IEA based on TBX22 (Hsa)

Identifier: DOID:0111826
Synonyms: ABERS; Charge-Like Syndrome, X-Linked; cleft palate-coloboma-deafness syndrome
Parent terms: is a X-linked monogenic disease; is a syndrome; is a Conductive Hearing Loss; is a Maxillofacial Abnormalities; is a Congenital Limb Deformities
